positive regulation of penile erection (GO:0060406)
Homo sapiens, miEAA, GO Annotations indirect mature

microRNAs (1):
hsa-miR-335-5p
